# H3K27me3_Adipose Derived Mesenchymal Stem Cell Cultured Cells

Organism: Homo sapiens
Source: Harmonizome dataset Roadmap Epigenomics Histone Modification Site Profiles
Set type: histone modification site profile
Association: gene-histone modification site profile associations by modification of histone near gene in cell or tissue
Measurement: histone DNA-binding by ChIP-seq

Genes (698):
TNFSF14, RPL3L, TAAR6, RBM46, RAMP1, SPAG6, LOC728989, SATB1, MIR1286, MIR3150B, PDE3B, CORO2A, AAA1, BCL2L14, SLC7A14, NPR1, HCRTR1, RAB6B, DLL1, BTC, ADGRG6, CACNA1E, SCUBE2, SHISA2, ADGRB3,
ZMAT4, H4C5, RAD51L3-RFFL, KCNIP4, VAT1L, RAPGEF4, OR5E1P, C2CD4B, FUT7, MIR4692, RASSF6, SLC5A8, DPP6, PAQR9, KLHL31, CST6, SEMA6A, RASL11B, GRID2, PAPOLB, TAS2R39, MIR1264, CD3G, HELT, RALGPS1,
MEF2B, OPRK1, ZFP92, TAGLN3, ORM2, NRG3, FABP7, TPD52L3, CCR4, DEFB127, OR8B12, OR9A2, FCRL4, TMC6, LGSN, THSD7A, WFDC5, KIF26A, RNF39, CHRNA5, S1PR5, SOX17, UGT1A6, HRH2, MIR203A,
GADL1, RGS6, LGI2, HCRTR2, CD24, SIGLEC14, COLGALT2, CRIP2, JUP, STXBP2, CHST9, QRFPR, LOC154449, CTPS2, VWDE, ERBB4, CDH12, DGKZ, GAPT, FRZB, IRGC, ADAM28, FREM3, DES, EPS8L1,
SLC24A3, GLT1D1, EDN3, LAMP5, IL1RAPL1, SLC5A12, TMEM114, GDPD5, AJAP1, CRHBP, MIR4274, PLPPR5, SPTBN4, TVP23A, ESX1, PF4, ZNF890P, FHIP1A, SPHKAP, SLC27A6, CDH15, FOXI2, ELAPOR1, PVALB, ST8SIA1,
DKK2, CSRP3, MEST, OR4D9, NTN4, ARHGEF19, OLFM3, CCDC88B, NOXO1, YBX3P1, IL36B, TTC9B, ST8SIA4, SORBS2, NTF4, CCDC78, NT5C1A, MRGPRX1, VSX1, SP8, LOC341056, DGCR5, MIR190B, NLRC3, CNTN5,
OTULINL, EPHA5, MLC1, RPS6KA2, KRT14, LOC100507651, ANKRD45, MAL2, PIWIL3, GNAS-AS1, PGPEP1L, TMEM150C, SPATA31F2P, CDK18, CADM2, ATRNL1, PLCXD3, UMODL1-AS1, CCKBR, HS3ST1, CNTN4, KCNH6, SH3GL3, SNX22, MEGF11,
SHISAL2A, WDR72, RD3, NRIP2, GRIA4, KCNMB2, WSCD1, AQP3, CALML5, LIPG, GSTA2, CYP4X1, CCDC73, STK33, DAPL1, PLCXD1, RIPPLY3, LOC283332, RHBG, RFPL1, AK5, SNX20, CD8B, MIR600HG, ARHGAP8,
EMB, MINAR1, ASXL3, STAC2, PRSS22, DPY19L2, BHMT, C20orf173, FBLIM1, DHDH, PSMA1, FRMD4B, RSPO3, NANOG, SLC35F3, LOC653486, SLC38A1, MIR4472-1, DOC2B, ASPDH, GRHL2, CGN, CELA3A, CAMK1G, CIBAR1P2,
CELSR1, FBXW12, ANKRD36BP2, KCNK6, DAPK2, CLDN9, LINC02902, FRMPD1, PSORS1C2, KIAA1549, CBLN4, CYP2F1, GDAP1L1, SYTL2, MAK, PTN, DYSF, PCDHB1, SNX16, PCDHAC1, MIR4508, SNTG1, MIR653, DCANP1, PF4V1,
BOLL, WFDC2, HBZ, SLC22A2, NFE2, MPL, CD177, ANKRD30B, KCNH7, TMEM181, MC5R, IFNA7, ZNF232, LINGO3, RNF175, CHST8, CST5, TREM2, PEX5L, LOC154872, TRIM17, VIPR2, ART5, BMP6, LOC100129534,
GPR158, ADAM5, LRP1B, FAM131B, CHRM2, SHROOM2, KCNV1, PRKX, SNX31, TF, FOXR2, KRT26, FGF12, CLVS2, H1-7, BRINP3, BAIAP2L1, GIPR, CRACD, AQP8, PRDM16, IQGAP2, ESRP2, MIR221, CRYGA,
SERPINB13, ACTL6B, MIR4429, ST6GALNAC1, TEKTL1, VWA2, KIF25, IGDCC3, MAMDC2, PAGE5, CHL1, ATOH1, TNFRSF18, FAM162B, PLPPR4, ANXA3, EMBP1, BPESC1, FADS2, COXFA4L2, APOA4, MSMB, SPTSSB, TPM1, TGFBI,
SLC4A1, RAB39A, ATP10A, SLC2A14, FBN2, FAT2, TMEM125, PRSS36, GPM6A, CHRD, MROH7-TTC4, ZNF385B, GRIN2A, PPY2P, LRRC25, CBLN2, CRYBB2, PLA2G2A, SPON1, SCUBE3, EPHB4, TMEM132E-DT, NKX2-5, SCAMP5, DEFB123,
LOC221122, DNAH11, TCF23, MIR4780, MIR3978, TMEM184A, OPCML, MIR3150A, AGBL4, ELOVL2, CLIC3, SHROOM1, RIMS1, TLL1, BTNL8, ERICH5, KRT4, SLC6A3, PIK3CD, CHN1, SRMS, FOXB1, PLA2G7, TBX4, PON3,
IL38, MIR320B1, SERINC2, RYR1, PGAM2, GRM7, HCN1, ENTREP1, LOC100506388, IQCF2, TUBA8, PKP2, SHTN1, CPXM1, PLEK2, PTGDR, MROH7, PDZK1IP1, LPAR3, NETO1, PPM1J, CA6, IL2RB, TTC34, CDH7,
SORCS3, HMGCS2, PATE1, SOX7, ITIH4, ESYT3, EMX1, GRM6, ACP5, SPRR2E, NLRP6, C5orf52, RASGEF1C, KRT18P55, RASL10A, SOWAHD, MMP24, RAB40AL, CALHM6, MRAP2, KCNA4, PEBP4, ZNF536, LOC392232, TUB,
SYT10, CMA1, MT1JP, ALDH5A1, PI3, CNBD2, PTCHD3, SYT1, BEST2, ESRP1, SLC30A10, SLC25A18, SNCA, PGLYRP2, TOPAZ1, RASGEF1B, STK32A, FEZF1, FAM238C, FNDC8, MIR203B, C6orf118, UXT, CCDC178, MYOCD,
LIN7A, CLSTN3, OR52L1, GABBR2, TTR, LRRC1, CHRM1, SLC23A2, NTN3, RYR3, NPM2, ADAP1, BIK, AKR1B15, KCNAB1, SLA, MMP20, CYP4F3, CDH18, APOE, BIRC7, NOBOX, SULT1A2, EPHA7, CYP2E1,
GLB1L3, CCL25, IRF5, USP43, CHN2, SRRM4, UBE2QL1, KCTD8, RORB, MIXL1, MAST1, CIMIP2A, SLC26A9, NPFFR2, CCSER1, MYO1F, CLDN19, NINJ2, ADCY5, CYSLTR2, ARHGEF26, KCNJ3, GRIN3B, EIF4E3, LOC100190940,
RBP1, EDA2R, PCP4L1, ADRA1B, SRSF12, CMTM8, PABPC5, SPOCK3, MYBL2, TSPAN15, RALYL, GPR139, MARCHF1, ENPP6, MNX1, ADAMTS20, ADAMTS19, ILDR1, SLC12A8, CNTN6, APOH, CNDP1, FHL2, TFAP2C, RNF222,
SULF1, IPCEF1, HIF3A, C19orf38, SLCO2B1, FAM169A, MIP, ADRA2A, RTL8C, CDRT7, CDHR5, FADS6, H2AC2P, MORC4, FSTL5, C2CD4A, LOC100128531, TPD52L1, CNTNAP5, LGI4, OR2W5, RTKN, SCEL, UGT8, RESP18,
GAB3, APLNR, HHIP, TCEAL2, SLC6A11, LRRC61, NEUROD6, SPRR2G, FGG, ENTPD3, NRXN1, LRRC3B, NMUR1, MIR4285, FXYD3, ZCCHC18, SSTR2, ISM2, GREM1, DSG2, DIAPH2, EVI5, ANOS1, OPRM1, CTNNA3,
TACR3, HMX1, PRKAG3, GJA10, SFMBT2, FAM135B, NFE2L3, CA2, PAH, TNFSF9, OLFM2, FUT9, PPP1R14D, EPB42, EML2, NPB, GRIA1, UNC80, MIR4330, CNFN, LINC02860, POU3F2, GPR149, ANO3, MYORG,
HES7, IL36A, SYT6, EBI3, C11orf87, PRODH, SCN1B, FAM184B, CFAP276, TBX21, RAB11FIP1, RDH8, PAK5, PLXDC2, BAIAP2L2, KLHL23, IL17RB, LCN2, P2RY1, TRPM1, CCL24, NPW, MXRA5, APBA2, IQCF4P,
SACK1B, FLJ22184, DAO, IFNA2, CCDC184, STXBP5L, SEMA6D, FRMD3, PGLYRP1, MIR4310, ADAM19, LOC283299, TRHDE, BRSK2, LRRC2, FERD3L, SCGB1C1, NMBR, OR6X1, FAM90A1, CALCR, CPNE2, CHRNB1, LOC100130298, GSPT2,
CRISPLD1, LGALS13, RELN, IGFBP3, RGS7, HECW2, SOX3, GALNTL6, EFHB, SMIM24, ADRA1A, CLEC2L, APCDD1L, EPHA6, IFNA5, EDN2, TBL1X, SSX8P, C9orf152, UPK1B, LMX1A, ADAM7, TGM7, KCNE5, PLXNB3,
PSMB11, KSR2, DNAH9, NACA4P, RNF180, NPBWR2, EGFL7, TEKT2, ABAT, LOC100192426, CRNN, ZNF396, ST18, TAS2R40, S100A7, ADARB2, PTH, USHBP1, ZNF711, MCTP1, CCM2L, PTPN7, GALNT3
